Organism: Candida tropicalis MYA-3404
Source: Gene Ontology annotations
Aspect: biological process
Evidence codes: IEA electronic annotation

Genes annotated directly: acts upstream of or within, IEA (11):
OCH1, MNN9, KTR2, MNN10, MNT3, MNN21, MNN4-4, MNN4, MNN11, KTR4, ANP1

GO term: cell wall mannoprotein biosynthetic process
The chemical reactions and pathways resulting in the formation of cell wall mannoproteins, any cell wall protein that contains covalently bound mannose residues.
Identifier: GO:0000032
Synonyms: cell wall mannoprotein anabolism; cell wall mannoprotein biosynthesis; cell wall mannoprotein formation; cell wall mannoprotein synthesis
Parent terms: is a cell wall glycoprotein biosynthetic process
